# ESCRT II complex

Organism: Drosophila melanogaster
Source: Gene Ontology annotations
Aspect: cellular component
Evidence codes: IBA biological aspect of ancestor; IEA electronic annotation; ISS sequence or structural similarity; NAS non-traceable author statement

An endosomal sorting complex required for transport and functions downstream of ESCRT I complex. It consists of the class E vacuolar protein sorting (Vps) proteins and is required for the membrane recruitment of ESCRT III complex and binds to ubiquitinated cargoes.

Genes annotated directly (3):
- lsn (larsen): part of, NAS PMID:25486452; IEA; IBA; ISS PMID:19571114
- Vps25 (Vacuolar protein sorting 25): part of, NAS PMID:25486452; IEA; IBA; ISS PMID:19571114
- Vps36 (Vacuolar protein sorting 36): part of, NAS PMID:25486452; IEA; IBA; ISS PMID:19571114

Identifier: GO:0000814
Parent terms: is a ESCRT complex; is a membrane protein complex; part of endosome membrane
